Organism: Homo sapiens
Source: Harmonizome dataset GWASdb SNP-Phenotype Associations
Set type: phenotype
Association: gene-phenotype associations by manual GWAS curation
Measurement: genetic association by data aggregation from genome-wide association and other genetic association studies

Genes (62):
BARD1, CASC15, LMO1, HACE1, HSD17B12, LIN28B, SLC24A3, RSRC1, CPZ, XPO4, DDX4, IKZF1, CALCOCO2, IL31RA, DNAH7, LRRC69, TIAM1, ABCA12, MORC3, STIM2, SLC39A10, LRP1B, DRD1, SPHKAP, JARID2,
STK4, PEX14, RPRD2, NXPH1, SKIC2, NR5A2, PNLIP, SLC22A4, GLCCI1, ATF6, NRSN1, NKAIN3, UGT1A10, IRF4, TOX, SH3YL1, ABCC13, SLC67A1-AS, MAMDC2, LOC285768, DDAH1, SDK1, KCTD10, MED13L, KCNK10,
MMAB, SLC38A9, UBE3B, ARHGAP26, TTLL6, SFTA3, DLGAP1, PLSCR3, MSRA, EXT1, MVK, DGKI

Gene list: peripheral primitive neuroectodermal neoplasm
A primitive neuroectodermal neoplasm that occurs extracranially in soft tissue and bone. (Human Phenotype Ontology, HP_0030067)
Link: http://jjwanglab.org/gwasdb/gwasdb2/gwasdb2/go_trait/HP:0030067
